Disease: spermatogenic failure 44
Species: Homo sapiens
Database: Rat Genome Database disease ontology annotations
Description: A spermatogenic failure characterized by high prevalence of acephalic sperm and reduced progressive motility of sperm that has material basis in homozygous or compound heterozygous mutation in the CEP112 gene on chromosome 17q24.1.
Identifier: DOID:0112109
Synonyms: SPGF44
Parent terms: is a autosomal recessive disease; is a spermatogenic failure
Evidence codes: IAGP association of genotype and phenotype

Genes annotated directly (1):
- CEP112 (centrosomal protein 112): IAGP from ClinVar; IAGP from OMIM; IAGP from ClinVar PMID:25741868
